microRNA set: toll-like receptor signaling pathway (GO:0002224)
Species: Rattus norvegicus
Database: miEAA, GO Annotations indirect mature

microRNAs (5):
rno-miR-144-3p, rno-miR-181c-5p, rno-miR-199a-5p, rno-miR-27a-3p, rno-miR-344b-1-3p
